Organism: Homo sapiens
Source: Human Phenotype Ontology gene annotations

Genes with this phenotype in their diseases (19):
- ATM (ATM serine/threonine kinase): Familial colorectal cancer Type X (ORPHA:440437, occasional)
- BMPR1A (bone morphogenetic protein receptor type 1A): Familial colorectal cancer Type X (ORPHA:440437, occasional)
- BRCA2 (BRCA2 DNA repair associated): Familial colorectal cancer Type X (ORPHA:440437, occasional)
- CHEK2 (checkpoint kinase 2): Familial colorectal cancer Type X (ORPHA:440437, occasional)
- EPCAM (epithelial cell adhesion molecule): Lynch syndrome (ORPHA:144, occasional)
- KRAS (KRas proto-oncogene, GTPase): Lynch syndrome (ORPHA:144, occasional)
- MLH1 (mutL homolog 1): Lynch syndrome (ORPHA:144, occasional)
- MSH2 (mutS homolog 2): Lynch syndrome (ORPHA:144, occasional)
- MSH6 (mutS homolog 6): Lynch syndrome (ORPHA:144, occasional)
- MUTYH (mutY DNA glycosylase): Familial colorectal cancer Type X (ORPHA:440437, occasional)
- NPAT (nuclear protein, coactivator of histone transcription): Familial colorectal cancer Type X (ORPHA:440437, occasional)
- PIK3CA (phosphatidylinositol-4,5-bisphosphate 3-kinase catalytic subunit alpha): Lynch syndrome (ORPHA:144, occasional)
- PMS1 (PMS1 homolog 1, mismatch repair system component): Lynch syndrome (ORPHA:144, occasional)
- PMS2 (PMS1 homolog 2, mismatch repair system component): Lynch syndrome (ORPHA:144, occasional)
- POLD1 (DNA polymerase delta 1, catalytic subunit): Familial colorectal cancer Type X (ORPHA:440437, occasional)
- POLE (DNA polymerase epsilon, catalytic subunit): Familial colorectal cancer Type X (ORPHA:440437, occasional)
- RPS20 (ribosomal protein S20): Familial colorectal cancer Type X (ORPHA:440437, occasional)
- SEMA4A (semaphorin 4A): Familial colorectal cancer Type X (ORPHA:440437, occasional)
- TGFBR2 (transforming growth factor beta receptor 2): Lynch syndrome (ORPHA:144, occasional)

Phenotype: Cardiac diverticulum
A cardiac diverticulum is a rare congenital malformation which is either fibrous or muscular.
Identifier: HP:0100571
Synonyms: Ventricular diverticulum
Parent terms: is a Abnormal cardiac ventricle morphology
